# MDL-105519

Organism: Homo sapiens
Source: Probes & Drugs

Targets (12):
- BLM (BLM RecQ like helicase): biochemical pActivity 8.49
- CYP1A2 (cytochrome P450 family 1 subfamily A member 2): biochemical pActivity 4.9
- GRIN1 (glutamate ionotropic receptor NMDA type subunit 1): biochemical pActivity 7.68
- GRIN2A (glutamate ionotropic receptor NMDA type subunit 2A): biochemical pActivity 7.68
- GRIN2B (glutamate ionotropic receptor NMDA type subunit 2B): biochemical pActivity 7.68
- GRIN2C (glutamate ionotropic receptor NMDA type subunit 2C): biochemical pActivity 7.68
- GRIN2D (glutamate ionotropic receptor NMDA type subunit 2D): biochemical pActivity 7.68
- GRIN3A (glutamate ionotropic receptor NMDA type subunit 3A): biochemical pActivity 7.68
- GRIN3B (glutamate ionotropic receptor NMDA type subunit 3B): biochemical pActivity 7.68
- LMNA (lamin A/C): biochemical pActivity 5.2
- MAPK1 (mitogen-activated protein kinase 1): biochemical pActivity 4.6
- PMP22 (peripheral myelin protein 22): biochemical pActivity 4.12
